# abnormal developmental patterning

Organism: Mus musculus
Source: Mouse Genome Informatics, Mammalian Phenotype annotations of single-gene genotypes
Further genes annotated only to more specific terms: 480

abnormal systematic arrangement of the developing body along an axis

Genes whose perturbation gives this phenotype (95):
- Akap17b (A kinase anchor protein 17B): Akap17b<Gt(RRI131)Byg>/Y
- Aktip (AKT interacting protein): Fts/Fts PMID:9376323
- Alg13 (asparagine-linked glycosylation 13): Alg13<Gt(P035H04)Wrst>/Y
- Amot (angiomotin): Amot<tm1Bhr>/Amot<tm1Bhr> PMID:12676095; Amot<tm1Bhr>/Y PMID:12676095
- Apc (APC, WNT signaling pathway regulator): Apc<tm3Mmt>/Apc<tm3Mmt> PMID:12645927
- Atad3a (ATPase family, AAA domain containing 3A): Atad3a<Gt(E118D03)Wrst>/Atad3a<Gt(E118D03)Wrst> PMID:23372768
- Atrx (ATRX, chromatin remodeler): Atrx<Gt(P034C09)Wrst>/Y; Atrx<Gt(E085A04)Wrst>/Y; Atrx<Gt(P034D09)Wrst>/Y
- Axin1 (axin 1): Axin1<Fu-kb>/Axin1<Fu-kb>
- Bard1 (BRCA1 associated RING domain 1): Bard1<tm1Thl>/Bard1<tm1Thl> PMID:12832489
- Bcor (BCL6 interacting corepressor): Bcor<Gt(P101H07)Wrst>/Y
- Borcs6 (BLOC-1 related complex subunit 6): Borcs6<tm1.1(KOMP)Vlcg>/Borcs6<tm1.1(KOMP)Vlcg> PMID:35726782
- Bptf (bromodomain PHD finger transcription factor): Bptf<Gt(A012C04)Wrst>/Bptf<Gt(A012C04)Wrst> PMID:18794365
- Brca1 (breast cancer 1, early onset): Brca1<tm1Mak>/Brca1<tm1Mak> PMID:8674108; Brca1<tm1Whl>/Brca1<tm1Whl> PMID:8698242; Brca1<tm1Rfo>/Brca1<tm1Rfo> PMID:11420664
- Brca2 (breast cancer 2, early onset): Brca2<tm1Brd>/Brca2<tm1Brd> PMID:9126738
- C2cd3 (C2 calcium-dependent domain containing 3): C2cd3<em1Brgm>/C2cd3<em1Brgm> PMID:34211969
- Cep120 (centrosomal protein 120): Cep120<tm1.2Blnw>/Cep120<tm1.2Blnw> PMID:25251415
- Chd1 (chromodomain helicase DNA binding protein 1): Chd1<tm1b(KOMP)Rsan>/Chd1<tm1b(KOMP)Rsan> PMID:25480920
- Cripto (cripto, EGF-CFC family member): Cripto<tm1Eda>/Cripto<tm1Eda> PMID:9876177; Cripto<tm1.1Gmin>/Cripto<tm1.1Gmin> PMID:18268105
- Ctnnb1 (catenin beta 1): Ctnnb1<tm1Wbm>/Ctnnb1<tm1Wbm> PMID:10662781; Ctnnb1<tm2Wbm>/Ctnnb1<tm2Wbm> PMID:10662781; Ctnnb1<tm3Wbm>/Ctnnb1<tm3Wbm> PMID:10662781
- Cul4b (cullin 4B): Cul4b<Gt(M119G06)Wrst>/Y
- Dync2li1 (dynein cytoplasmic 2 light intermediate chain 1): Dync2li1<tm1Aar>/Dync2li1<tm1Aar> PMID:15371312
- Epb41l5 (erythrocyte membrane protein band 4.1 like 5): Epb41l5<tm1Sia>/Epb41l5<tm1Sia> PMID:18794329
- Ext1 (exostosin glycosyltransferase 1): Ext1<tm1Dews>/Ext1<tm1Dews> PMID:10926768
- Fgf8 (fibroblast growth factor 8): Fgf8<tm1.1Jyhl>/Fgf8<tm1.1Jyhl> PMID:17507393
- Fgfr1 (fibroblast growth factor receptor 1): Fgfr1<tm1Led>/Fgfr1<tm1Led> PMID:8001823; Fgfr1<tm1Cxd>/Fgfr1<tm1Cxd> PMID:10191046; Fgfr1<tm5.2Sor>/Fgfr1<tm5.2Sor> PMID:16421190; 2 more
- Fgfr2 (fibroblast growth factor receptor 2): Fgfr2<tm1Lni>/Fgfr2<tm1Lni> PMID:9560232
- Fktn (fukutin): Fktn<tm1Ttd>/Fktn<tm1Ttd> PMID:15837576
- Fn1 (fibronectin 1): Fn1<tm1Hyn>/Fn1<tm1Hyn> PMID:8306876
- Foxa2 (forkhead box A2): Foxa2<tm1Jrt>/Foxa2<tm1Jrt> PMID:8069909
- Foxd3 (forkhead box D3): Foxd3<tm1Lby>/Foxd3<tm1Lby> PMID:12381664; Foxd3<tm1.1Lby>/Foxd3<tm1.1Lby> PMID:12381664; Foxd3<tm2Lby>/Foxd3<tm2Lby> PMID:12381664
- Foxf1 (forkhead box F1): Foxf1<tm1Pca>/Foxf1<tm1Pca> PMID:11124112
- Furin (furin, paired basic amino acid cleaving enzyme): Furin<tm1Ajmr>/Furin<tm1Ajmr> PMID:9811571
- Fuz (fuzzy planar cell polarity protein): Fuz<Gt(AN0439)Wtsi>/Fuz<Gt(AN0439)Wtsi> PMID:19877275
- Gata4 (GATA binding protein 4): Gata4<tm1Eno>/Gata4<tm1Eno> PMID:9136933
- Gdf3 (growth differentiation factor 3): Gdf3<tm1Mms>/Gdf3<tm1Mms> PMID:16368929
- Gli2 (GLI-Kruppel family member GLI2): Gli2<tm6.1Alj>/Gli2<tm6.1Alj> PMID:16571625; Gli2<tm1Alj>/Gli2<tm6.1Alj> PMID:16571625
- Hif1a (hypoxia inducible factor 1, alpha subunit): Hif1a<tm1.1Mcs>/Hif1a<tm1.1Mcs> PMID:16510872
- Hira (histone cell cycle regulator): Hira<tm1Pjs>/Hira<tm1Pjs> PMID:11884616
- Hnf1b (HNF1 homeobox B): Hnf1b<tm1Sce>/Hnf1b<tm1Sce> PMID:10518496
- Hsp90b1 (heat shock protein 90, beta (Grp94), member 1): Hsp90b1<tm1Yarg>/Hsp90b1<tm1Yarg> PMID:17634284
- Htt (huntingtin): Htt<tm1Mem>/Htt<tm1Mem> PMID:7618107
- Hus1 (HUS1 checkpoint clamp component): Hus1<tm1.1Rsw>/Hus1<tm1.1Rsw> PMID:15919177; Hus1<tm1Led>/Hus1<tm1Led> PMID:15919177
- Huwe1 (HECT, UBA and WWE domain containing 1): Huwe1<Gt(P125E01)Wrst>/Y
- Ift56 (intraflagellar transport 56): Ift56<hop>/Ift56<hop> PMID:25340710
- Kdm5c (lysine demethylase 5C): Kdm5c<Gt(P026G11)Wrst>/Y
- Kdm6a (lysine (K)-specific demethylase 6A): Kdm6a<tm1b(EUCOMM)Jae>/Kdm6a<tm1b(EUCOMM)Jae> PMID:22826230
- Kif3a (kinesin family member 3A): Kif3a<tm1Noh>/Kif3a<tm1Noh> PMID:10330409
- l11Jus3: l11Jus3/l11Jus3 PMID:12955145
- Lefty2 (left-right determination factor 2): Lefty2<tm1Hmd>/Lefty2<tm1Hmd> PMID:10518210
- Lmx1b (LIM homeobox transcription factor 1 beta): Lmx1b<tm1Rjo>/Lmx1b<tm1Rjo> PMID:9590288
- Mapk1 (mitogen-activated protein kinase 1): Mapk1<tm1Melo>/Mapk1<tm1Melo> PMID:14502223
- Mllt3 (myeloid/lymphoid or mixed-lineage leukemia; translocated to, 3): Mllt3<tm1.1Thr>/Mllt3<tm1.1Thr> PMID:12242306; Mllt3<tm1Thr>/Mllt3<tm1Thr> PMID:12242306
- Mtor (mechanistic target of rapamycin kinase): Mtor<tm1.1Koz>/Mtor<tm1.1Koz> PMID:15485918
- n-TUtca2 (nuclear encoded tRNA selenocysteine 2 (anticodon TCA)): n-TUtca2<tm1Mym>/n-TUtca2<tm1Mym> PMID:15831459
- Nckap1 (NCK-associated protein 1): Nckap1<Gt(XE068)Byg>/Nckap1<Gt(XE068)Byg> PMID:16831833; Nckap1<Gt(XE133)Byg>/Nckap1<Gt(XE133)Byg> PMID:16831833
- Nf2 (neurofibromin 2): Nf2<tm1Tyj>/Nf2<tm1Tyj> PMID:9171370
- Nodal (nodal growth differentiation factor): Nodal<tm1Mku>/Nodal<tm1.1Mku> PMID:11311163; Nodal<TgR(MPSVNeo)413.dRob>/Nodal<TgR(MPSVNeo)413.dRob> PMID:1879365; Nodal<tm1Rob>/Nodal<tm1Rob> PMID:8610012
- Nr6a1 (nuclear receptor subfamily 6, group A, member 1): Nr6a1<tm2Coo>/Nr6a1<tm2Coo> PMID:12381721; Nr6a1<tm1Coo>/Nr6a1<tm1Coo> PMID:11134352
- Nsd1 (nuclear receptor-binding SET-domain protein 1): Nsd1<tm1.1Pcn>/Nsd1<tm1.1Pcn> PMID:12805229
- Numb (NUMB endocytic adaptor protein): Numb<tm1.1Zili>/Numb<tm1.1Zili> PMID:11412999
- Otud5 (OTU domain containing 5): Otud5<Gt(A021B07)Wrst>/Y
- Otx2 (orthodenticle homeobox 2): Otx2<tm1Sla>/Otx2<tm1Sla> PMID:8565836; Otx2<tm1Pas>/Otx2<tm1Pas> PMID:7588062
- Paxip1 (PAX interacting (with transcription-activation domain) protein 1): Paxip1<tm1Gdr>/Paxip1<tm1Gdr> PMID:12588986
- Pbx1 (pre B cell leukemia homeobox 1): Pbx1<tm1Mlc>/Pbx1<tm1Mlc> PMID:11566859
- Pdpk1 (3-phosphoinositide dependent protein kinase 1): Pdpk1<tm2Ejm>/Pdpk1<tm2Ejm> PMID:15116068
- Pitx2 (paired-like homeodomain transcription factor 2): Pitx2<tm1Rsd>/Pitx2<tm1Rsd> PMID:10499586
- Pkn2 (protein kinase N2): Pkn2<tm1a(KOMP)Wtsi>/Pkn2<tm1a(KOMP)Wtsi> PMID:26774483
- Poglut1 (protein O-glucosyltransferase 1): Poglut1<Gt(IST10323G11)Tigm>/Poglut1<Gt(IST10323G11)Tigm> PMID:21490058
- Ppp1r8 (protein phosphatase 1, regulatory subunit 8): Ppp1r8<tm1Ave>/Ppp1r8<tm1Ave> PMID:15199142
- Prickle1 (prickle planar cell polarity protein 1): Prickle1<tm1.2Asw>/Prickle1<tm1.2Asw> PMID:25190059
- Prkar1a (protein kinase, cAMP dependent regulatory, type I, alpha): Prkar1a<tm1Gsm>/Prkar1a<tm1Gsm> PMID:12004056
- Pten (phosphatase and tensin homolog): Pten<tm1Mak>/Pten<tm1Mak> PMID:9799734
- Ptk2 (PTK2 protein tyrosine kinase 2): Ptk2<tm1Imeg>/Ptk2<tm1Imeg> PMID:7478517
- Qki (quaking, KH domain containing RNA binding): Qki<qk-k2>/Qki<qk-k2> PMID:3410318
- Rad50 (RAD50 double strand break repair protein): Rad50<tm1Jpt>/Rad50<tm1Jpt> PMID:10377422
- Rad51d (RAD51 paralog D): Rad51d<tm1Jcs>/Rad51d<tm1Jcs> PMID:10705376
- Rasa1 (RAS p21 protein activator 1): Rasa1<tm1Paw>/Rasa1<tm1Paw> PMID:7477259
- Rbbp7 (retinoblastoma binding protein 7, chromatin remodeling factor): Rbbp7<Gt(Q017B06)Wrst>/Y
- Rbl2 (RB transcriptional corepressor like 2): Rbl2<tm1Mru>/Rbl2<tm1Mru> PMID:9806916
- Rbm3 (RNA binding motif (RNP1, RRM) protein 3): Rbm3<Gt(PST7787)Mfgc>/Y
- Sall4 (spalt like transcription factor 4): Sall4<Gt(W097E01)Flo>/Sall4<Gt(W097E01)Flo> PMID:18781635
- Smad2 (SMAD family member 2): Smad2<tm1Cxd>/Smad2<tm1Cxd> PMID:9689088; Smad2<tm1Enl>/Smad2<tm1Enl> PMID:9655392; Smad2<tm1Mwst>/Smad2<tm1.2Mwst> PMID:15452874; 3 more
- Smo (smoothened, frizzled class receptor): Smo<tm1.1Pab>/Smo<tm1.1Pab> PMID:12372301
- Sufu (SUFU negative regulator of hedgehog signaling): Sufu<tm1Aeb>/Sufu<tm1Aeb> PMID:16155214
- Supt20 (SPT20 SAGA complex component): Supt20<Gt(RRK304)Byg>/Supt20<Gt(RRK304)Byg> PMID:16751104
- Suz12 (SUZ12 polycomb repressive complex 2 subunit): Suz12<Gt(Betageo)1Khe>/Suz12<Gt(Betageo)1Khe> PMID:15385962
- Terc (telomerase RNA component): Terc<tm1Rdp>/Terc<tm1Rdp> PMID:10064584
- Tfap2c (transcription factor AP-2, gamma): Tfap2c<tm1Will>/Tfap2c<tm1Will> PMID:12015300
- Trim33 (tripartite motif-containing 33): Trim33<tm1.2Los>/Trim33<tm1.2Los> PMID:20573697
- Tsix (X (inactive)-specific transcript, opposite strand): Tsix<tm1Enl>/? PMID:11262229
- Usp39 (ubiquitin specific peptidase 39): Usp39<em1Imat>/Usp39<em1Imat> PMID:35440748
- Utp3 (UTP3 small subunit processome component): Utp3<tm1(KOMP)Vlcg>/Utp3<tm1(KOMP)Vlcg> PMID:35328065
- Wls (wntless WNT ligand secretion mediator): Wls<Gt(RRJ545)Byg>/Wls<Gt(RRJ545)Byg> PMID:19841259
- Xrcc2 (X-ray repair complementing 2): Xrcc2<tm1Jtk>/Xrcc2<tm1Jtk> PMID:11118202
- Zbtb17 (zinc finger and BTB domain containing 17): Zbtb17<tm1Elr>/Zbtb17<tm1Elr> PMID:14560010

Identifier: MP:0002084
Synonyms: embryogenesis: developmental patterning abnormalities
Parent terms: is a abnormal embryo development
Child terms with annotated genes: abnormal gastrulation (462); abnormal dorsal-ventral axis patterning (22); abnormal proximal-distal axis patterning (11); abnormal left-right axis patterning (64); abnormal rostral-caudal body axis extension (16); abnormal rostral-caudal axis patterning (131); mirror image duplication (1)
